Organism: Canis lupus familiaris
Source: Gene Ontology annotations
Aspect: molecular function
Evidence codes: IBA biological aspect of ancestor

Genes annotated directly (1):
- SLC23A1 (solute carrier family 23 member 1): enables, IBA

GO term: L-ascorbate:sodium symporter activity
Enables the transfer of a solute or solutes from one side of a membrane to the other according to the reaction: L-ascorbate(out) + Na+(out) = L-ascorbate(in) + Na+(in).
Identifier: GO:0008520
Parent terms: is a organic acid:sodium symporter activity; is a carbohydrate:monoatomic cation symporter activity; is a monosaccharide transmembrane transporter activity; is a carboxylic acid transmembrane transporter activity
